RUVBL2
Homo sapiens, Enrichr library PPI Hub Proteins

Set type: proteins that physically interact with the named protein or belong to its complex
Resource: http://amp.pharm.mssm.edu/X2K

Genes (157):
231403, 40037787, ACP6, ACTB, ACTG1, ACTL6A, ACTR5, ACTR6, ACTR8, AGO1, AGO2, AIRE, APPL1, APPL2, ARF6, ATF2, BCAS1, BCL3, BRD8, C11orf68, CASTOR3P, CCAR2, CCDC87, CDK7, CDK9,
CNOT9, CTNNB1, CTNNBIP1, DDX42, DKC1, DMAP1, DNASE2, DNM2, DPCD, EAF1, EFTUD2, EP400, EPC1, EPC2, ERVK-6, ESR1, EXOSC10, FBL, FDFT1, GABARAPL1, GRB2, HDAC1, HDAC2, HDAC4, HINT1,
HNRNPU, HSP90AA2P, HSPA1L, HSPA5, HTZ1, IKBKE, ING3, INO80, INO80B, INO80D, INO80E, KAT5, KPNB1, MAP1LC3A, MAP1LC3B, MAP3K1, MAP3K14, MAP3K3, MAP3K7, MATR3, MCRS1, MEPCE, MLH1, MME, MORF4L1,
MORF4L2, MRGBP, MYC, NDRG1, NEK6, NFKB1, NFKB2, NFKBIE, NFRKB, NME2, NOP58, NOPCHAP1, NTPCR, NUFIP1, PCBP1, PCBP2, PCBP3, PCNA, PDRG1, PFDN6, PIH1D1, PLOD2, PLSCR4, PMS2, POLR2B,
POLR2E, POLR2H, PON2, PPP1CA, PRKAB1, PRPF8, RELA, RFC4, RFC5, RGS20, RIOK3, RIPK3, RP11_529I10.4, RPAP2, RPAP3, RPL38, RPS11, RPS2, RPS4X, RUVBL1, RUVBL2, SENP1, SENP6, SMG1, SNU13,
SRCAP, SRRM2, STAP1, TAB2, TAF9, TBK1, TBP, TCF3, TELO2, TERT, TFPT, TNFRSF14, TNIK, TRAF2, TRAF6, TRIM28, TTI1, TTI2, UCHL5, UQCRC1, URI1, USP7, UXT, VPS72, WDCP,
YEATS4, YWHAE, YWHAZ, YY1, ZNHIT1, ZNHIT2, ZNRD2
